# CTD-3074O7.5

Organism: Homo sapiens
Source: miEAA, NPInter precursor

microRNAs (2):
- hsa-mir-107
- hsa-mir-122
